Gene list: PMC6424098-mmc5.xlsx-CEBP Binder-Gene Names CEBPA
Species: Homo sapiens
Database: Enrichr library Rummagene transcription factors
Study: PMC6424098
Set type: gene sets mined from supplementary tables of open-access papers
Resource: https://rummagene.com/

Genes (1281):
SHMT2, RPL21, LSM2, PRPS1, H2AC7, ZNF638, TIMP1, RPS2, POLE3, GGCT, MBD3, CCT8, TERF2, NAIF1, SOD1, MATR3, TMF1, SON, VDAC2, THOP1, NAT10, FEN1, COX5A, KRT6A, SF1,
SRRM2, TACC3, PPP2R1A, PIK3AP1, YTHDF1, FIS1, DENND1A, YWHAH, STAU2, CBX5, DOCK2, ENY2, OTUB1, PSMD12, RPL32, PYGL, AKAP8L, ARPC5L, RPLP0P6, APEH, CREB5, POLR2B, HARS1, RPLP0, BCL7C,
BZW2, NDUFS3, ACAA2, CCDC97, CBX3, PM20D2, INIP, TCP1, HNRNPU, PRPF19, RPL22L1, KIF14, RANBP2, GTF3C5, DDX17, STAT1, MRE11, CANX, SMS, ANXA1, MIX23, MKNK1, RSF1, USP7, MYO1G,
XTBD1, DPF2, MAX, PSMA7, STRAP, NDUFAF4, TCERG1, POLD2, SRSF7, PTMA, BUB3, ATP5F1A, IWS1, ELOC, PPIB, SERPINH1, YBX1, PSMC3, SMARCE1, CTR9, IRF2, POLR2L, DDX5, CLIP1, IQGAP1,
NUDC, CCT7, EIF2B3, EIF5, KHSRP, COPB1, HSBP1, DKC1, FLNB, CPSF4, ATIC, CD99, RFC3, RPS11, HYOU1, CASP4, PSMA2, HNRNPC, POLA1, HNRNPCL1, HNRNPF, MTREX, TOMM40, PABPC4, SUPT5H,
FYTTD1, ARL6IP4, TLN1, MMS19, RRBP1, BAZ1B, POM121C, SUPT16H, HINT1, CFL1, QRICH1, NCAPH, RPL34, SRRM1, PRMT5, TPT1, S100A7A, COX5B, HSP90AA4P, KTN1, TSG101, XRN1, SMC3, SFXN1, CAP1,
POLD3, H2AC20, EWSR1, RAB1A, EIF3G, DDX27, TFAM, DHX15, AKAP1, BANF1, RCC2, LUC7L2, ACOT7, ZBTB17, NOP56, PRRC2C, ALYREF, TCF3, SUZ12, PNP, TMX1, H1-2, H2AZ1, SAFB2, WBP11,
PSMC1, ZNF22, BEND3, PFDN4, PTGES3, SNRPA1, CREB1, COPE, VBP1, GATAD2B, HNRNPH2, CRNKL1, CCDC18, MANF, TBCB, IRF4, SIRT2, CLTC, PBDC1, CNOT2, DHPS, ILKAP, COPZ1, CD2BP2, EHMT1,
RPS5, LGALS7, RPL19, LUZP1, PAICS, RPN1, TRMT10C, SEC22B, TOMM70, LARP4B, LGALS7B, HNRNPK, RPL36, SMARCD2, CENPQ, RBM14-RBM4, GSTP1, AARS1, DYNLRB1, EIF3J, H1-10, PSMD2, IARS1, KHDRBS1, MAP4,
SRP14, DNAJB1, PDHB, NEK4, H3-3A, NIBAN1, NKX2-2, CCAR1, DDX50, PSMA1, RPS13, SRP68, YWHAB, IRAG1, MTHFD1, PSMD13, HSPH1, HNRNPA1L2, STAU1, RPL18A, COPB2, KPNA4, GLOD4, ZC3H11B, CTSZ,
CRIP1, EIF4B, UQCRC2, RAD50, NOP16, FLNA, LEO1, EIF2AK4, SRP54, SFN, TSLIG3B, SNRPGP15, COPS4, SNX1, HMGB2, RCOR1, LDHB, NOP2, RPS20, DCP1A, MTDH, PEX1, TCOF1, CCT6A, PGAM4,
ATF2, TSHZ3, UQCRB, IMPDH2, PANK4, SUMO1, PHF14, BAG6, HK1, BCLAF1, DDIT3, TUBA1B, SF3B6, ZC3H15, HNRNPL, SSB, RTCB, PLRG1, HDAC2, P4HB, HDGF, ALDH1B1, HADHB, SKIL, MARK3,
CTSL, EIF2S1, TPR, RAD23A, RPRD1B, PHB2, PHB1, RPL3, RPL9, GTF3C4, DEK, PSMA4, CTSB, TOMM22, PSMD1, SF3A2, PRPF39, RAB7A, APEX1, LIG3, SMARCC2, NDRG1, PSMC5, MSH3, DDX6,
MRPS6, NAP1L1, HBS1L, TRA2A, COX17, DDX21, GTPBP4, HSPD1, NUTF2, HSPB1, CDC27, PGAM1, CCDC9, TRIM24, RPL13, OGDH, PES1, POLR1E, RPL18, CALU, POLR2H, TTC4, POLR2E, FASN, HSP90B2P,
HNRNPA1L3, EIF4H, PSMC4, ACBD3, RANGAP1, ARMC6, ZBTB33, LAMTOR3, MSI2, UBE2M, PRPF3, USP11, CDC73, SPTLC1, PRRC2A, GPI, PDIA3, ILF3, GART, EIF2AK2, RPS7, FARSA, FARSB, GGH, EZH2,
HYPK, HMOX2, METAP2, XRCC4, RPLP2, DNAJC8, SDHB, NME1-NME2, IK, AIMP1, RAD23B, GALM, APRT, RBM10, GYG1, NASP, RFX1, TOP3A, TALDO1, KARS1, ABHD14B, BATF, ETF1, DNTTIP2, DNTTIP1,
AKAP8, COA3, SMARCB1, GNL3, CHORDC1, MDH2, GLS, C1QBP, SSRP1, GATAD2A, SMC4, PDLIM7, RPL31, HSPA5, H2AZ2, FOSL2, YWHAZ, HLX, NRF1, NANS, RPS6KA3, CACYBP, HMGA1, ACTN4, PPT1,
ERH, PDCD5, CASP1, PRKDC, BMS1, SUGT1, IRF8, TAF10, UBXN7, APOBEC3B, DCTN1, CNN2, DRAP1, THOC5, VTA1, POLA2, POU2F1, COPS5, FAM50A, NAA15, EZR, PYHIN1, THOC7, SYMPK, TRIM21,
KDM1A, ENO1, CSE1L, CEP170, DNAJA3, STIP1, FUBP1, VARS1, DPY30, PSMC2, POM121, CSTA, SRP72, RHOC, UQCRC1, CSNK2B, SERPINB4, GPATCH8, GBE1, LYAR, SAP130, DDX20, NOL7, MNDA, SERPINB1,
H3-5, DDX46, PRPF8, YTHDF3, WDR1, KPNA2, SMARCA5, IKZF1, SBNO2, RUNX1, RPS15A, LARP1, NFYC, RPL12, SNRPB2, LETM1, AATF, RRP7BP, DNAJC7, APMAP, PEX19, HSP90AB3P, ELP1, RCN2, RASGRP2,
ABCE1, MTA2, POM121B, THOC1, MAD1L1, VAPB, JUNB, ZC3H11A, GTF2H1, PDAP1, SYNCRIP, TRIP10, TPI1, HMG20B, DDX39A, HNRNPA0, MKI67, MYCBP, CCT5, SH3BGRL3, PSMB4, STOML2, EML2, SF3A1, RBX1,
CHD4, HSPA9, HNRNPR, ZNF292, FKBP8, YWHAG, MRPS22, EIF3K, YWHAQ, MARCKSL1, SRSF6, APOBEC3D, ATOX1, ALDOC, HMGB3, MTHFD2, MTUS1, PGRMC1, RPL5, RPL7, TARS1, PTPN1, GSTK1, MBD2, MGME1,
HMG20A, DDX41, RBM25, BRIX1, UBA1, ATP1B3, LSM7, RANBP1, TXLNA, DBI, BLMH, HP1BP3, HTATSF1, CIC, PSMA6, ST18, GAPDH, AIP, ASNS, NAA38, PCNP, DYNC1H1, COPA, EIF2S2, DRG1,
PGK1, NME2P1, PNN, TBL1XR1, EFHD2, APOBEC3H, SF3B4, NMT1, SUCLG1, TP53BP1, IDH3A, CALR, UBP1, PPHLN1, USP10, ZNF384, PSIP1, MTPN, NDUFA10, PFDN2, BAZ1A, HDHD5, RPS14, YLPM1, TOP1,
ELAVL1, FKBP4, TMED10, SRSF5, YWHAE, SERPINC1, RALA, TRA2B, LSM14A, NSA2, SPIN1, PRP4K, XRCC5, SERPINA1, TNPO1, POLR2D, USF2, RPL14, SDCBP, TNS3, TBCA, RCN3, RUNX3, XRCC1, ATP6V0D1,
BTF3, SIN3A, HNRNPM, IGF2BP2, TXLNG, RPL28, ZNF326, SLC1A5, TOR1AIP1, TTC1, LUC7L3, WDR18, SOD2, MAGOH, BZW1, LRRC59, RAB14, GNB4, KLC2, CCT2, VRK3, CTCF, SCCPDH, ISY1-RAB43, PA2G4,
GRWD1, RTF1, DHX9, RRM2, NBR1, ZNF207, WARS1, ATP5F1B, SNRPD2, H3C13, SMC1A, NAP1L4, FLII, TXNDC12, MRPS34, ERO1A, EPRS1, APOBEC3G, KSR1, CLTA, RPL6, GMPS, SLC25A3, ANP32E, UBE2C,
RUVBL1, PABPN1, TBC1D15, BOLA2, SYF2, ZNF622, YEATS4, ARHGDIA, HSP90AB1, PRPF4, TEAD4, CCDC47, G3BP2, TKT, ACTG1, MSH6, DDX18, OLA1, EIF5B, ACAT1, DNAJC9, MCM3, GLO1, PBX2, SP3,
PSMD4, AP1M1, DARS1, GIPC2, SEC13, FAF1, MACROH2A1, NUP214, CSDE1, GRPEL1, MCM2, TPM3, RUVBL2, RPL15, TARDBP, SPART, PDIA6, RNPS1, SAMHD1, FOXJ3, RPS15, ASH2L, RTRAF, NONO, ABCF2-H2BK1,
BCAS2, OPA1, RPL10A, DDX1, RSL1D1, PFN1, SPC24, ASPM, RPL4, HCFC1, FHOD1, LDHA, BATF3, POLD1, EEF1D, CHMP4B, UBAP2L, H2AX, NDUFA2, MAP2K1, FH, ZNF281, RPS12, DSP, HNRNPH1,
HNRNPCL4, C5, SERBP1, CAPRIN1, HSP90B1, ZNF319, PSMB7, MCM6, G3BP1, ALDOA, APOBEC3F, ANP32CP, LMNB1, ATF4, RBM42, RPS8, SCAF4, CHCHD3, EMD, NPM1, ATP5PB, TUBB4A, YTHDF2, CD163, PSMD6,
RPL29, PRPF6, MTA1, CRCP, U2AF2, GON7, SAP18, NME2, SF3A3, NOLC1, LRPPRC, EIF3A, TRMT112, AK2, RCN1, TICRR, ARPC3, COX4I1, RBM39, NGDN, RPS28, WDR82, PDIA4, DLD, HNRNPA1,
PTCD3, H3C14, SMN2, ZC3H14, CHD7, VAPA, HCCS, NAF1, NUP50, LUC7L, TFAP4, WDR5, MRPS23, H2AC4, USP5, ADRM1, JUP, TUBB6, HNRNPDL, DPYSL2, PSMB1, AHCY, NEDD8, DDX39B, S100A7P3,
PRDX1, DDB1, PSMD3, U2SURP, PRDX2, ILF2, PSME1, RPA3, EEF1B2, SLIRP, YTHDC1, CELF1, SEC24C, RECQL, PRMT1, POLB, JUN, S100A10, UBQLN1, PRDX4, LSM5, SRSF11, AKAP9, DR1, CUX1,
ABCF2, MYDGF, NFIL3, CDV3, DCTN2, HNRNPH3, HELLS, CASP5, CEBPG, RBM22, HSP90AA1, CHTOP, POLR2G, KLC1, NSF, SAE1, SF3B5, NUP153, NELFE, RPL7A, HNRNPA2B1, TXNDC5, RPL22, SPTBN2, UBXN1,
PCMT1, MDH1, FIP1L1, POLR3A, IPO5, SDF2L1, UBTF, PSMB8, ERP29, CBX8, POLDIP3, RPL23A, H1-5, ZNF24, ZNF574, IMPDH1, UBE2N, ARCN1, VAT1, HMGB1, CEBPB, SNX6, SRSF4, GATA3, PSMA5,
MCM5, DNAJA2, SSBP1, RPA1, FKBP11, NUFIP2, ARFGAP1, SNRPE, RBBP4, CD44, SF3B2, FLOT1, TOP2A, LMNA, GOSR1, SDHA, PEBP1, CLNS1A, RPL23, HDAC1, KPNB1, CNP, TSGA10, TMPO, DNAJA4,
CLPTM1, RP9, GNB1, CTSV, CYC1, IMMT, PNKP, NOP58, DBNL, PTPRF, RRS1, SNRPD3, MYH9, MAP3K3, TUFM, TIMM50, ZW10, NUMA1, PPIA, PARK7, HPRT1, SRRT, WTAP, DHX36, AHCTF1,
ERCC1, RBBP7, PRKAR2A, UBA2, SEC23IP, RFC4, CAST, GSTO1, SMC2, SNRPG, KDM3B, RPL8, CHERP, SNRPC, RPS6, PKM, RARS1, THRAP3, RELB, ZNF362, TUBA1A, EIF3H, CCT4, SF3B1, KPNA1,
SART1, FABP5, PPP5C, SURF4, PAFAH1B3, MSH2, COG3, H2BC13, TRIM28, XRN2, SMARCA4, DNAJA1, ZEB2, UPF1, ZFR, CAT, TERF2IP, PHC3, ARPC5, CEBPD, DYNC1I2, STAT5B, TAGLN2, RPL13A, RPS25,
BAG2, QKI, KITLG, OAT, MSN, IGF2BP1, RAN, SNAP23, WDR33, GOT1, ARG1, TUBB3, H1-4, IRF2BPL, SF3B3, WDR83, NME1, B2M, PSME3, USP14, UBE2I, PRKCSH, CBFB, FOXK1, PAF1,
DSG1, NAA50, UCHL5, AHSA1, RALY, FBL, STOM, CDC5L, BAZ2A, ZNF644, HNRNPD, RBM7, CLU, TFRC, RPA2, ATF7, DNMT1, NDUFS1, VEZF1, HNRNPAB, NUP98, KRT78, HADHA, ACADM, HCLS1,
H2BC26, LCOR, SRP9, PUF60, RNASEH2A, RPS23, SQOR, RPS3, ATXN2L, KIF2C, CTBP2, PGM2, EIF4A3, TUBB, EEF2, USO1, NUP62, ADAR, PRDM9, PLIN3, ARHGAP4, H2AC21, AHNAK, EIF2A, SYAP1,
SKP1, S100A11, ANP32B, EHMT2, ETS2, NFYB, SMCHD1, HNRNPA3, COPG1, RPL11, BCAP31, PIH1D1, KRT6C, HNRNPCL2, STAT3, PSMD11, HDGFL2, CYCS, CDC42, SMARCC1, PARP1, RPUSD3, PRCC, BACH1, ZC3H4,
AGPS, TPD52L2, GTF2H4, TPX2, PPP6C, CBX1, MAT2A, JUND, SRSF1, MPHOSPH10, TUBA4A, TPT1P8, NDUFAF2, DNAJB11, GRB2, FOSL1, SNRNP70, ABRACL, SNRPD1, LAS1L, HNRNPUL1, FUBP3, PSMB3, POLR3F, MNAT1,
POLR2A, CAD, RRP7A, PSPC1, UHRF1, RPS21, XPA, EIF3D, NSUN2, RPN2, RPL30, RACK1, ACTR2, CAPZA1, CSTF2T, PUM2, NOSIP, ASXL2, TPM4, MIF, KIF20B, XPC, RPS18, H1-3, TEF,
SERPINB3, ABCF1, BPTF, PPA1, RPL7L1, CPNE1, PCBP1, COP1, SEC24D, SNRNP200, RPL17, ECH1, PSMA3, TAF7, VDAC1, VASP, UBE2Z, LRRD1, WDHD1, HEBP2, CEBPA, HSPE1, TXN, DDX42, BRCA2,
EDF1, EIF4G1, SFPQ, H2AC8, DDX23, HSPA8, ISY1, PSAP, TTN, ANXA3, PRDM7, PFDN5, ATP6V1A, CSTB, EXOSC10, CLIC1, BOLA2B, NAA10, CDKN2AIP, MED21, PRDX6, ARHGEF1, AKR1B1, RPS24, IRF2BP1,
ADNP, ATF3, RAC1, DCAF8, NUDT5, YARS1, DHX8, YBX3, H3C15, NFKB1, S100A6, PSME3IP1, CCT3, EEF1G, RPL27A, ELMO1, DFFA, FAU, NUP133, POLR1C, MAPRE1, HSPA1A, WDR76, SRSF2, PTBP1,
SNU13, ACLY, P4HA1, RPL24, DDX3X, RPLP1, PALLD, LASP1, MCM4, NAE1, CHMP4BP1, SERPINB12, NCOR1, FABP5P3, PDHA1, SLC3A2, PHF5A, PPM1G, DYNC1LI1, MCM7, VIM, KIF5B, SGF29, KRT6B, TIMM44,
ANP32A, PSMD8, FKBP3, S100A7, RPS3A, AIFM1, LEMD3, ZYX, NUCLEOLIN, ENTPD4, SMN1, RPS19, CHAMP1, ANXA11, NUP93, RBM14, TRAP1, NDUFA8, HSPA4, GLRX3, ACIN1, CTPS1, GIPC1, SP1, POLR1G,
IRGQ, TSR1, NFAT5, UBE2NL, PGD, DIS3
